Set: CAL12T
Species: Homo sapiens
Database: Harmonizome dataset CCLE Cell Line Gene CNV Profiles
Set type: cell line
Association: gene-cell line associations by copy number variation of gene across cell lines
Measurement: copy number variation by microarray

High copy number (733):
VPREB1, BMS1P20, NOX3, ZNF280A, ZNF280B, PRAME, LOC648691, PPM1F, TOP3B, LINC03122, LINC00895, MIR130B, MIR301B, PPIL2, YDJC, YPEL1, CCDC116, SDF2L1, MAPK1, POM121L8P, TMEM72-AS1, GGT3P, SEPT5-GP1BB, GP1BB, SEPTIN5,
UBE2L3, MIR4761, MIR185, COMT, ARVCF, TXNRD2, TANGO2, RTL10, TMEM191C, PI4KAP2, DGCR6L, MIR1286, LOC284865, LINC00896, RTN4R, LOC388849, ZDHHC8, MIR1306, RANBP1, TRMT2A, MIR3618, DGCR8, TBX1, ZSWIM6, HIC2,
SERPIND1, SLC9A9, GNB1L, SCARF2, KLHL22, ZNF74, MED15, USP18, LRRC74BNL, THAP7, LZTR1, THAP7-AS1, AIFM3, CRKL, SNAP29, MIR888, MIR891B, MIR891A, MIR892A, MIR892B, MIR890, SLITRK2, POM121L4P, TMEM191A, F9,
SRD5A1P1, SOX3, LINC00632, CD40LG, MIR934, ARHGEF6, LINC00892, CDR1, ADGRG4, GPR101, LDOC1, FGF13, MIR504, FGF13-AS1, MAGEC2, MIR505, CXorf66, SPANXB1, SLC7A4, P2RX6, PI4KA, ZIC3, HTATSF1, BRS3, VGLL1,
MIR320D2, SPANXC, SPANXD, SPANXN1, MAGEC1, SPANXN4, MAGEC3, ATP11C, P2RX6P, LRRC74B, ANKRD30BP2, SNORD61, RBMX, SPANXN2, SLITRK4, UBE2NL, SPANXN3, NBPF9, MCF2, BCRP2, CALB2, ZNF23, MIR514A1, CTSLP2, FMR1NB,
FMR1, FMR1-AS1, MIR508, MIR507, MIR506, MIR514B, MIR510, MIR509-2, MIR509-1, MIR509-3, CDC45, CLDN5, MIR548I4, USP17L4, LINC01115, TMEM18, ALKAL2, ACP1, FAM110C, SH3YL1, PXDN, LINC00273, ALLC, MYT1L-AS1, TPO,
RNASEH1-DT, RPS7, COLEC11, MIR155, LINC00515, MIR155HG, LOC146481, JAM2, GABPA, ATP5PF, LINC01548, PAXBP1-AS1, EPCIP, CFAP298, EPCIP-AS1, KRTAP19-1, KRTAP19-3, KRTAP19-4, KRTAP19-2, KRTAP19-5, KRTAP13-4, KRTAP13-3, KRTAP15-1, LINC00158, GRIK1-AS1,
KRTAP13-1, KRTAP23-1, KRTAP27-1, MIR4327, KRTAP13-2, KRTAP26-1, KRTAP24-1, KRTAP25-1, LINC00307, CLDN8, ADI1, RNASEH1, TRAPPC12, MYT1L, TSPAN11, TCP10L, LINC00160, MIR2114, MAMLD1, LINC01426, LOC100130700, LINC00310, OLIG2, OLIG1, APP,
LOC339622, DONSON, CLIC6, SYNJ1, PAXBP1, KRTAP19-8, KRTAP22-2, KRTAP22-1, KRTAP20-4, KRTAP6-3, KRTAP6-2, KRTAP20-1, KRTAP6-1, KRTAP21-3, KRTAP21-2, KRTAP11-1, KRTAP21-1, KRTAP20-3, KRTAP19-7, KRTAP20-2, KRTAP19-6, KRTAP8-1, KRTAP7-1, IL10RB-DT, IFNAR2,
CLDN17, MIR514A2, MIR514A3, MRAP, LOC283914, LINC00159, MIS18A, SOD1, IFNGR2, SCAF4, RUNX1-IT1, KCNE2, SMIM11, RCAN1, CRYZL1, SLC5A3, LINC00649, MRPS6, GART, SON, LINC00161, CLEC18B, LINC00113, ADAMTS1, MIR4759,
ADAMTS5, IFNAR1, EVA1C, GRIK1-AS2, URB1-DT, URB1, SNORA80A, ATP5PO, DHRS4L2, TMEM50B, KCNE1, HEMK2, MIR802, EOLA1-DT, IDS, MRPL39, DNAJC28, LINC00314, EOLA2-DT, DSCAM-AS1, LINC00323, DSCAM-IT1, MIR4760, AP1G2, JPH4,
DHRS4-AS1, LINC00189, BACH1, DHRS2, CYYR1, GRIK1, VPS36, CKAP2, CCT8, USP16, MAP3K7CL, LTN1, RWDD2B, PLAC4, MIR3197, THSD1, BACE2, MX2, MX1, FAM3B, RIPK4, CPNE6, CARMIL3, NRL, DCAF11,
FITM1, EMC9, PSME2, PSME1, PCK2, DHRS4L1, LINC00479, LINC00111, LINC00112, MTM1, ITSN1, D21S2088E, TMEM250, NACC2, ZFHX2, THTPA, UTP14C, ALG11, RNF31, MDP1, CHMP4A, IPO4, TM9SF1, IRF9, REC8,
TSSK4, TINF2, NEDD8-MDP1, NEDD8, GMPR2, TGM1, PRDM15, CEBPE, MTMR1, CBS, C14orf119, U2AF1, WDR4, SNAPC4, CAMSAP1, ENTR1, PMPCA, LINC00317, ZBTB21, ZNF295-AS1, CARD9, DNLZ, DHRS4, LINC00320, USP17L1,
DYRK1A, CMA1, EOLA1, MAGEA11, LINC00308, TFF3, SETD4, CBR1, EOLA2, ABCG1, MIR208B, UBAC1, PCP4, PKNOX1, OR10G3, MRPS31P5, SALL2, HMGB3, CD99L2, MIR4330, OR10G2, CBLN3, SDR39U1, KHNYN, NYNRIN,
NFATC4, RIPK3, NOP9, CIDEB, LTB4R2, ADCY4, LTB4R, RABGGTA, DHRS1, VPS26C, DSCR9, C9orf163, SLC7A8, CDH24, REM2, ACIN1, HAUS4, PRMT5, RBM23, C14orf93, MIR4707, AJUBA, PSMB11, PSMB5, RUNX1,
DAD1, CRYAA, TIAM1, NDUFV3, RIPPLY3, PIGP, PDE9A, CTSG, GZMH, GZMB, ABHD4, SEC16A, INPP5E, UMODL1-AS1, NRARP, LHX3, TFF2, IL10RB, LRP10, SLC7A7, NGDN, OXA1L, PHPT1, MAMDC4, EDF1,
CFAP410, AIRE, PFKL, TMEM185A, METTL3, RPGRIP1, TOX4, RAB2B, SNORD8, SNORD9, SUPT16H, CHD8, LINC00319, EIPR1, MIR208A, MMP14, MRPL52, IGSF5, DSCAM, AFF2, LRRC26, MIR3621, NEK3, NEK5, VMA21,
GPR50, PRRG3, FATE1, CNGA2, OR4E2, MIR452, MAGEA4, GABRE, RRP1, LOC284837, CSTB, PDXK, C2CD2, KCNJ6, MIR602, LCN8, TMEM203, CYSRT1, RNF208, TUBB4B, SLC34A3, RNF224, CIMIP2A, NDOR1, TPRN,
SSNA1, ANAPC2, C8G, FBXW5, LCN12, RSPH1, SNTG2, TFF1, TMPRSS3, GATD3, PWP2, MIR4479, UBASH3A, TRAF2, TMPRSS15, LINC00313, BCL2L2-PABPN1, PPP1R3E, PABPN1, BCL2L2, AJM1, MIR4292, SIM2, SLC22A17, IL25,
EFS, MYH6, CMTM5, CBR3, CHAF1B, B3GALT5, MYH7, RRP1B, TSPEAR-AS2, KRTAP10-1, KRTAP10-2, KRTAP10-3, KRTAP10-4, KRTAP10-5, CCNQ, DUSP9, PNCK, SLC6A8, MIR105-2, MIR105-1, MIR767, EHMT1, ETS2, HLCS, STXBP6,
KRTAP10-7, LINC00641, LINC03147, CBR3-AS1, PAXX, PTGDS, CLIC3, LCNL1, DPP7, TRPM2, MAN1B1, LCN15, STPG3, STPG3-AS1, SNHG7, SNORA17B, LCN6, LOC100128593, LCN10, DIPK1B, SNORA17A, NELFB, SLC37A1, MAGEA5P, TOR4A,
HOMEZ, LRRC3, LRRC3-DT, SH3BGR, LCA5L, LINC00114, MORC3, CLDN14, TUBBP5, TRAPPC10, ZMYND19, AGPAT3, DIP2A-IT1, BGN, SSR4P1, ARRDC1, ARRDC1-AS1, NSMF, ENTPD8, NOXA1, GRIN1, ZNF705G, OR4K13, PTPRN2, KRTAP12-2,
KRTAP10-8, KRTAP12-1, KRTAP10-11, KRTAP12-4, KRTAP12-3, KRTAP10-9, RABL6, KRTAP10-12, CCDC183, CCDC183-AS1, TMEM141, OR5AU1, HNRNPC, PNMA3, MAGEA3, MAGEA12, MAGEA6, CSAG1, CETN2, PNMA5, KRTAP10-6, AGPAT2, EGFL7, MIR126, PICSAR,
LINC00163, MIR4674, UBE2G2, SUMO3, C21orf91, PTTG1IP, UAP1L1, SAPCD2, ENTPD2, NPDC1, ABCA2, MAN1B1-DT, FUT7, LINC02908, OPN1MW2, OPN1MW, PSMG1, MAGEA10, LOC100533997, KCNJ15, TMEM253, GET1, ZNF219, BRWD1-AS1, ABCD1,
BCAP31, PLXNB3, SRPK3, IDH3G, SSR4, C21orf91-OT1, MIR718, IRAK1, HCFC1, ATP2B3, MIR3202-1, MIR3202-2, TMEM187, CHODL, GABRQ, DSCR10, L1CAM, PDZD4, DSCR4, PASD1, MAGEA8, NAA10, RENBP, DPH7, MIRLET7C,
MIR99A, OR6S1, MRPL41, NSDHL, SLX9, LINC01547, ADARB1, ITGB2, ITGB2-AS1, RNASE1, TKTL1, OPN1LW, TEX28, BRWD1, HMGN1, ARHGEF40, RNASE8, RNASE7, DOP1B, NDRG2, TPPP2, B3GALT5-AS1, RNASE13, OR11H12, C21orf58,
PCNT, OR4K17, HAUS7, MECP2, DSCR8, AVPR2, OR4K14, KRTAP10-10, YBEY, SLC39A2, METTL17, ARHGAP4, ANG, MAGEA1, ZNF275, ZFP92, OR4L1, RNASE2, ENTPD5, LINC01549, ZNF410, TTC3, TMLHE, RNASE6, FAM161B,
LOC100129027, EDDM3B, LINC02914, EDDM3A, DKFZP434A062, GPSM1, GABRA3, COL18A1-AS2, COL18A1-AS1, LOC100133286, POFUT2, LOC642852, MIR125B2, TREX2, FUNDC2, BRCC3, CMC4, MTCP1, CHGA, GOLGA5, OR4N5, PNPLA7, RAB39B, CLIC2, FAM3A,
MCM3AP-AS1, RPL10, SNORA70, MCM3AP, LSS, PARP2, RPPH1, RNASE9

Low copy number (101):
- DUS3L (dihydrouridine synthase 3 like)
- PITPNC1 (phosphatidylinositol transfer protein cytoplasmic 1)
- GRB7 (growth factor receptor bound protein 7)
- IKZF3 (IKAROS family zinc finger 3)
- GTF2A2 (general transcription factor IIA subunit 2)
- GPR52 (G protein-coupled receptor 52)
- DISP1 (dispatched RND transporter family member 1)
- MIR21 (microRNA 21)
- NRADDP (neurotrophin receptor associated death domain, pseudogene)
- CCDC12 (coiled-coil domain containing 12)
- NBEAL2 (neurobeachin like 2)
- SMIM20 (small integral membrane protein 20)
- ANAPC4 (anaphase promoting complex subunit 4)
- SOD3 (superoxide dismutase 3)
- DHX15 (DEAH-box helicase 15)
- MIR573 (microRNA 573)
- SEPSECS (Sep (O-phosphoserine) tRNA:Sec (selenocysteine) tRNA synthase)
- PI4K2B (phosphatidylinositol 4-kinase type 2 beta)
- SEPSECS-DT (SEPSECS divergent transcript)
- PTPRK (protein tyrosine phosphatase receptor type K)
- MIR4526 (microRNA 4526)
- CEP76 (centrosomal protein 76)
- CIDEA (cell death inducing DFFA like effector a)
- AFG3L2 (AFG3 like matrix AAA peptidase subunit 2)
- TUBB6 (tubulin beta 6 class V)
- PSMG2 (proteasome assembly chaperone 2)
- PTPN2 (protein tyrosine phosphatase non-receptor type 2)
- CHMP1B (charged multivesicular body protein 1B)
- SPIRE1 (spire type actin nucleation factor 1)
- SLC34A2 (solute carrier family 34 member 2)
- MRGPRX1 (MAS related GPR family member X1)
- SELP (selectin P)
- MIR4275 (microRNA 4275)
- ZNF519 (zinc finger protein 519)
- MC2R (melanocortin 2 receptor)
- MC5R (melanocortin 5 receptor)
- SEL1L3 (SEL1L family member 3)
- RBPJ (recombination signal binding protein for immunoglobulin kappa J region)
- ZCCHC4 (zinc finger CCHC-type containing 4)
- TBC1D19 (TBC1 domain family member 19)
- MPPE1 (metallophosphoesterase 1)
- DMXL1 (Dmx like 1)
- PLLP (plasmolipin)
- CEP192 (centrosomal protein 192)
- MIR5190 (microRNA 5190)
- LDLRAD4-AS1 (LDLRAD4 antisense RNA 1)
- PRELID3A (PRELI domain containing 3A)
- SEH1L (SEH1 like nucleoporin)
- PRMT8 (protein arginine methyltransferase 8)
- CCKAR (cholecystokinin A receptor)
- SETD2 (SET domain containing 2, histone lysine methyltransferase)
- STIM2 (stromal interaction molecule 2)
- MIMS1 (mitochondrial inner membrane structural 1)
- SBNO2 (strawberry notch homolog 2)
- GNAL (G protein subunit alpha L)
- LNX2 (ligand of numb-protein X 2)
- RNMT (RNA guanine-7 methyltransferase)
- CCDC149 (coiled-coil domain containing 149)
- GALNT17 (polypeptide N-acetylgalactosaminyltransferase 17)
- LGI2 (leucine rich repeat LGI family member 2)
- XIRP2 (xin actin binding repeat containing 2)
- PRKCA (protein kinase C alpha)
- PPARGC1A (PPARG coactivator 1 alpha)
- VMP1 (vacuole membrane protein 1)
- GABRB3 (gamma-aminobutyric acid type A receptor subunit beta3)
- LOC642846 (DEAD/H (Asp-Glu-Ala-Asp/His) box polypeptide 11-like)
- SMARCA2 (SWI/SNF related BAF chromatin remodeling complex subunit ATPase 2)
- SSR1 (signal sequence receptor subunit 1)
- FBXO31 (F-box protein 31)
- GRM8 (glutamate metabotropic receptor 8)
- C18orf61 (uncharacterized LOC497259)
- FEM1A (fem-1 homolog A)
- ANKRD20A5P (ankyrin repeat domain 20 family member A5, pseudogene)
- MIR3156-2 (microRNA 3156-2)
- CXADRP3 (CXADR pseudogene 3)
- KIAA1217 (KIAA1217)
- CYP4F35P (cytochrome P450 family 4 subfamily F member 35, pseudogene)
- POTEC (POTE ankyrin domain family member C)
- LDLRAD4 (low density lipoprotein receptor class A domain containing 4)
- SLC35E2B (solute carrier family 35 member E2B)
- MMP23B (matrix metallopeptidase 23B)
- EFNA5 (ephrin A5)
- ANKRD36 (ankyrin repeat domain 36)
- KRT37 (keratin 37)
- TAFA4 (TAFA chemokine like family member 4)
- MMP23A (matrix metallopeptidase 23A (pseudogene))
- B3GALT2 (beta-1,3-galactosyltransferase 2)
- ANKRD30B (ankyrin repeat domain 30B)
- DSP (desmoplakin)
- VAV2 (vav guanine nucleotide exchange factor 2)
- SHROOM2 (shroom family member 2)
- PARD3B (par-3 family cell polarity regulator beta)
- CAPN13 (calpain 13)
- SCAP (SREBF chaperone)
- CDK11B (cyclin dependent kinase 11B)
- CDK11A (cyclin dependent kinase 11A)
- MOB2 (MOB kinase activator 2)
- IMPA2 (inositol monophosphatase 2)
- LINC00343 (long independently transcribed non-coding RNA 343)
- SLC35E2A (solute carrier family 35 member E2A (pseudogene))
- SNX29 (sorting nexin 29)
